Glycosyl hydrolase, family 13, all-beta
Homo sapiens, Harmonizome dataset InterPro Predicted Protein Domain Annotations

Link: https://www.ebi.ac.uk/interpro/entry/IPR013780
Set type: protein domain
Association: protein-protein domain associations by sequence similarity to domain signatures
Measurement: association by computational motif search

Genes (14):
GLA, AMY2B, SLC3A2, MAN2A2, MAN2B1, MAN2A1, AMY1A, FUCA2, AMY2A, FUCA1, GBE1, MAN2B2, GBA1, NAGA
